Relations of Homo sapiens CFAP53 in curated interaction databases, through Pathway Commons

CFAP53 interacts with APP (BioGRID) [PMID 21832049]; CBY1 (IntAct/BioGRID) [PMID 25416956, 32814053]; CCDC57 (IntAct/BioGRID) [PMID 32296183]; CCDC85B (IntAct/BioGRID/HPRD) [PMID 16189514]; CCHCR1 (IntAct/BioGRID) [PMID 32296183]; CCNC (IntAct/BioGRID) [PMID 32296183]; CEP70 (IntAct/BioGRID) [PMID 25416956]; CIT (BioGRID) [PMID 31586073]; CWF19L2 (IntAct/BioGRID) [PMID 32296183]; GAS8 (IntAct/BioGRID) [PMID 32296183]; GRIPAP1 (IntAct/BioGRID) [PMID 32296183]; HIP1 (IntAct/BioGRID) [PMID 32296183]; HMG20A (IntAct/BioGRID) [PMID 25416956]; KRT31 (IntAct/BioGRID) [PMID 32296183]; KRT34 (IntAct/BioGRID) [PMID 32296183]; LDOC1 (IntAct/BioGRID) [PMID 32296183]; LENG8 (IntAct/BioGRID) [PMID 32296183]; MYOG (IntAct/BioGRID) [PMID 32296183]; PARVG (IntAct/BioGRID) [PMID 32296183]; PIBF1 (BioGRID) [PMID 32296183]; PNMA1 (IntAct/BioGRID) [PMID 25416956]; RABEP1 (IntAct/BioGRID) [PMID 32296183]; SH2D4A (IntAct/BioGRID) [PMID 32296183]; TBC1D21 (IntAct/BioGRID) [PMID 32296183]; TEX11 (IntAct/BioGRID/HPRD) [PMID 16189514].
CFAP53 interacts with TNIP1 (IntAct/BioGRID) [PMID 25416956]; TRIM23 (IntAct/BioGRID) [PMID 25416956]; TRIM54 (IntAct/BioGRID) [PMID 32296183]; TXLNA (IntAct/BioGRID) [PMID 32296183]; TXLNB (IntAct/BioGRID) [PMID 32296183].